Organism: Saccharomyces cerevisiae S288C
Source: Gene Ontology annotations
Aspect: molecular function
Evidence codes: IBA biological aspect of ancestor; IEA electronic annotation; IMP mutant phenotype; RCA reviewed computational analysis

Genes annotated directly (1):
- PRO3: enables, IMP PMID:1508147; IMP PMID:2824433; IEA; IBA; 3 more

GO term: pyrroline-5-carboxylate reductase activity
Catalysis of the reaction: L-proline + NADP+ = 1-pyrroline-5-carboxylate + NADPH + H+.
Identifier: GO:0004735
Parent terms: is a oxidoreductase activity, acting on the CH-NH group of donors, NAD or NADP as acceptor
